Brca1 (breast cancer 1, early onset)
Mus musculus, TFLink, small-scale evidence

Targets (11):
- Rad51 (RAD51 recombinase): chromatin immunoprecipitation assay, inferred by curator [GTRD, TRED, TRRUST]; PMID 17202159, 29087512, 27924024, 10843985
- Tpt1 (tumor protein, translationally-controlled 1): inferred by curator [TRRUST]; PMID 21245169, 29087512
- Pou2f1 (POU domain, class 2, transcription factor 1): chromatin immunoprecipitation assay, inferred by curator [GTRD, TRED]; PMID 27924024, 17202159
- Cdkn1a (cyclin dependent kinase inhibitor 1A): inferred by curator [TRRUST]; PMID 21245169, 29087512
- Mad2l1 (MAD2 mitotic arrest deficient-like 1): inferred by curator [TRED, TRRUST]; PMID 17202159, 29087512, 15563594
- Sirt1 (sirtuin 1): chromatin immunoprecipitation assay, inferred by curator [GTRD, TRRUST]; PMID 29087512, 27924024, 18851829
- Xrcc2 (X-ray repair complementing 2): inferred by curator [TRED]; PMID 17202159
- Akt1 (Akt serine/threonine kinase 1): chromatin immunoprecipitation assay, inferred by curator [GTRD, TRRUST]; PMID 29087512, 27924024, 22665067
- Hmga2 (high mobility group AT-hook 2): inferred by curator [TRRUST]; PMID 20007691, 29087512
- Mdm2 (MDM2 proto-oncogene): chromatin immunoprecipitation assay, inferred by curator [GTRD, TRRUST]; PMID 29087512, 27924024, 9207798
- Gadd45a (growth arrest and DNA-damage-inducible 45 alpha): chromatin immunoprecipitation assay, inferred by curator [GTRD, TRED]; PMID 27924024, 17202159
